# ECC12

Organism: Homo sapiens
Source: Harmonizome dataset CCLE Cell Line Gene Mutation Profiles
Set type: cell line
Association: gene-cell line associations by mutation of gene in cell line
Measurement: gene mutation by hybrid capture sequencing

A immortal human stomach-derived cell line cell that has the characteristics: Small cell gastrointestinal carcinoma showing creatine kinase-BB and aromatic L-amino-acid decarboxy. Cell growth is slow. (Cell Line Ontology, CLO_0050807)

Genes (100):
- AAK1 (AP2 associated kinase 1)
- ADAM28 (ADAM metallopeptidase domain 28)
- ADAMTS20 (ADAM metallopeptidase with thrombospondin type 1 motif 20)
- ADGRG4 (adhesion G protein-coupled receptor G4)
- AKAP12 (A-kinase anchoring protein 12)
- ALPK1 (alpha kinase 1)
- ALPK2 (alpha kinase 2)
- AURKC (aurora kinase C)
- BCL11A (BCL11 transcription factor A)
- CCDC6 (coiled-coil domain containing 6)
- CDK11B (cyclin dependent kinase 11B)
- CEP43 (centrosomal protein 43)
- CHRNA5 (cholinergic receptor nicotinic alpha 5 subunit)
- CLK2 (CDC like kinase 2)
- CLTCL1 (clathrin heavy chain like 1)
- CNTRL (centriolin)
- COL1A1 (collagen type I alpha 1 chain)
- COQ8B (coenzyme Q8B)
- CREB3L2 (cAMP responsive element binding protein 3 like 2)
- CSMD3 (CUB and Sushi multiple domains 3)
- CTBP2 (C-terminal binding protein 2)
- CYFIP1 (cytoplasmic FMR1 interacting protein 1)
- DDR2 (discoidin domain receptor tyrosine kinase 2)
- DLL1 (delta like canonical Notch ligand 1)
- DOCK3 (dedicator of cytokinesis 3)
- DST (dystonin)
- DYRK1A (dual specificity tyrosine phosphorylation regulated kinase 1A)
- EPHA6 (EPH receptor A6)
- EPHB3 (EPH receptor B3)
- FANCA (FA complementation group A)
- FANCI (FA complementation group I)
- FGFR1 (fibroblast growth factor receptor 1)
- FLT4 (fms related receptor tyrosine kinase 4)
- FN1 (fibronectin 1)
- FOXP1 (forkhead box P1)
- GLYATL2 (glycine-N-acyltransferase like 2)
- GRB2 (growth factor receptor bound protein 2)
- GRIA3 (glutamate ionotropic receptor AMPA type subunit 3)
- GUCY2C (guanylate cyclase 2C)
- HAPLN1 (hyaluronan and proteoglycan link protein 1)
- HGF (hepatocyte growth factor)
- HIPK1 (homeodomain interacting protein kinase 1)
- HIPK3 (homeodomain interacting protein kinase 3)
- HNF1A (HNF1 homeobox A)
- HSF1 (heat shock transcription factor 1)
- ILK (integrin linked kinase)
- ITPR2 (inositol 1,4,5-trisphosphate receptor type 2)
- KMT2C (lysine methyltransferase 2C)
- LATS2 (large tumor suppressor kinase 2)
- MAP3K1 (mitogen-activated protein kinase kinase kinase 1)
- MAP3K14 (mitogen-activated protein kinase kinase kinase 14)
- MAP3K19 (mitogen-activated protein kinase kinase kinase 19)
- MAP3K5 (mitogen-activated protein kinase kinase kinase 5)
- MAP4K5 (mitogen-activated protein kinase kinase kinase kinase 5)
- MCL1 (MCL1 apoptosis regulator, BCL2 family member)
- MCM3AP-AS1 (MCM3AP antisense RNA 1)
- MET (MET proto-oncogene, receptor tyrosine kinase)
- MSN (moesin)
- MYLK (myosin light chain kinase)
- MYT1 (myelin transcription factor 1)
- NCAM1 (neural cell adhesion molecule 1)
- NFKBIA (NFKB inhibitor alpha)
- NOS2 (nitric oxide synthase 2)
- NPM1 (nucleophosmin 1)
- NPR1 (natriuretic peptide receptor 1)
- NR1H2 (nuclear receptor subfamily 1 group H member 2)
- NUMA1 (nuclear mitotic apparatus protein 1)
- NUP153 (nucleoporin 153)
- ORMDL3 (ORMDL sphingolipid biosynthesis regulator 3)
- PAX3 (paired box 3)
- PAX5 (paired box 5)
- PGR (progesterone receptor)
- PIK3C2A (phosphatidylinositol-4-phosphate 3-kinase catalytic subunit type 2 alpha)
- PKHD1 (PKHD1 ciliary IPT domain containing fibrocystin/polyductin)
- PMS1 (PMS1 homolog 1, mismatch repair system component)
- PRKCA (protein kinase C alpha)
- PRKDC (protein kinase, DNA-activated, catalytic subunit)
- PRKG1 (protein kinase cGMP-dependent 1)
- PTK2B (protein tyrosine kinase 2 beta)
- RABEP1 (rabaptin, RAB GTPase binding effector protein 1)
- RBPJ (recombination signal binding protein for immunoglobulin kappa J region)
- RECQL4 (RecQ like helicase 4)
- RICTOR (RPTOR independent companion of MTOR complex 2)
- ROBO2 (roundabout guidance receptor 2)
- ROR1 (ROR family WNT receptor 1)
- STAT6 (signal transducer and activator of transcription 6)
- STK25 (serine/threonine kinase 25)
- STK31 (serine/threonine kinase 31)
- STRADA (STE20 related adaptor alpha)
- TGFB2 (transforming growth factor beta 2)
- TLR4 (toll like receptor 4)
- TMEM123 (transmembrane protein 123)
- TP53 (tumor protein p53)
- TP53BP1 (tumor protein p53 binding protein 1)
- TP63 (tumor protein p63)
- TRPS1 (transcriptional repressor GATA binding 1)
- TSC2 (TSC complex subunit 2)
- UBR5 (ubiquitin protein ligase E3 component n-recognin 5)
- VEGFC (vascular endothelial growth factor C)
- XIAP (X-linked inhibitor of apoptosis)
